lipid oxidation
Gallus gallus, Gene Ontology annotations

The removal of one or more electrons from a lipid, with or without the concomitant removal of a proton or protons, by reaction with an electron-accepting substance, by addition of oxygen or by removal of hydrogen.

Identifier: GO:0034440
Parent terms: is a lipid modification
Child terms with annotated genes: fatty acid oxidation (35)
Aspect: biological process
Evidence codes: IBA biological aspect of ancestor; IEA electronic annotation

Genes annotated directly (3):
- ALOX15B (arachidonate 15-lipoxygenase, type B): involved in, IEA; IBA
- ALOX5 (arachidonate 5-lipoxygenase): involved in, IEA; IBA
- PLA2G7 (phospholipase A2 group VII): involved in, IEA

Further genes annotated to more specific terms (35):
A0A8V0X186, A0A8V0XAT8, A0A8V0Z9H7, ABCD2, ABCD4, ACAA1, ACAA2, ACAD11, ACADL, ACOX1, ACOX2, ACOX3, ADIPOR1, AUH, C1QTNF9B, CPT2, CYP4V2, DECR1, ECHDC1, ECHDC2, ECHS1, ECI1, EHHADH, GCDH, HACL1,
HADH, HADHA, HAO1, HAO2, ILVBL, LOC121108947, LOC420562, PHYH, SCP2, SLC25A17
